# autosomal recessive intellectual developmental disorder 34

Organism: Rattus norvegicus
Source: Rat Genome Database disease ontology annotations
Evidence codes: ISO sequence orthology

An autosomal recessive intellectual developmental disorder that has material basis in homozygous or compound heterozygous mutation in the CRADD gene on chromosome 12q22.

Genes annotated directly (1):
- Cradd (CARD and death domain containing adaptor protein): ISO from OMIM; ISO from ClinVar PMID:22279524

Identifier: DOID:0081200
Synonyms: autosomal recessive intellectual developmental disorder 34 with variant lissencephaly; autosomal recessive mental retardation 34 with variant lissencephaly; CRADD-RELATED CONDITION; INTELLECTUAL DISABILITY, AUTOSOMAL RECESSIVE 34; MRT34
Parent terms: is a lissencephaly; is a autosomal recessive intellectual developmental disorder
